PMS1 (Homo sapiens): relations recorded in curated interaction databases

PMS1 interacts with AHNAK (IntAct/BioGRID) [PMID 28514442]; AKAP9 (BioGRID) [PMID 17148452]; ATR (BioGRID) [PMID 17148452]; BBS7 (IntAct/BioGRID) [PMID 28514442, 33961781]; BRCA2 (BioGRID) [PMID 17148452]; BRIP1 (IntAct/BioGRID) [PMID 17148452, 34591612]; CAPN2 (BioGRID) [PMID 33961781]; CCNT1 (BioGRID) [PMID 17148452]; CCT8L2 (BioGRID) [PMID 33961781]; CDC42 (BioGRID) [PMID 31478661]; CDC5L (BioGRID) [PMID 17148452]; CDK9 (BioGRID) [PMID 17148452]; CEP170P1 (IntAct/BioGRID) [PMID 26496610]; CUL1 (BioGRID) [PMID 17148452]; CUL3 (BioGRID) [PMID 17148452, 35563538]; CYLD (BioGRID) [PMID 17148452]; DUSP16 (BioGRID) [PMID 33961781]; DYNLT1 (BioGRID) [PMID 26638075]; DYNLT3 (IntAct/BioGRID) [PMID 32296183]; EXO1 (BioGRID) [PMID 17148452]; F12 (BioGRID) [PMID 33961781]; FAN1 (IntAct/BioGRID) [PMID 20603015, 20603073, 25659891, 26496610, 27880917]; FRMD6 (IntAct) [PMID 28514442]; FSCN1 (IntAct) [PMID 20603015]; GALNT10 (BioGRID) [PMID 33961781].
PMS1 interacts with GNG5 (IntAct/BioGRID) [PMID 28514442]; GUSBP5 (BioGRID) [PMID 33961781]; H1-3 (IntAct/BioGRID) [PMID 28514442]; H3-3A (BioGRID) [PMID 36089195]; H3-3B (BioGRID) [PMID 36089195]; H3C1 (BioGRID) [PMID 36089195]; H3C10 (BioGRID) [PMID 36089195]; H3C11 (BioGRID) [PMID 36089195]; H3C12 (BioGRID) [PMID 36089195]; H3C2 (BioGRID) [PMID 36089195]; H3C3 (BioGRID) [PMID 36089195]; H3C4 (BioGRID) [PMID 36089195]; H3C6 (BioGRID) [PMID 36089195]; H3C7 (BioGRID) [PMID 36089195]; H3C8 (BioGRID) [PMID 36089195]; HELB (BioGRID) [PMID 17148452]; HERC2 (BioGRID) [PMID 17148452]; HK1 (BioGRID) [PMID 31536960]; HNF4A (BIND) [PMID 14988562]; HNRNPCL2 (BioGRID) [PMID 33961781]; HRAS (IntAct/BioGRID) [PMID 28514442]; HSPA12B (BioGRID) [PMID 33957083]; IPO5 (BioGRID) [PMID 17148452]; IPO9 (BioGRID) [PMID 17148452]; KCNE3 (BioGRID) [PMID 33961781].
PMS1 interacts with KLHL34 (BioGRID) [PMID 33961781]; KPNA2 (BioGRID) [PMID 17148452]; LTF (BioGRID) [PMID 33961781]; MCM6 (BioGRID) [PMID 17148452]; MCM9 (BioGRID) [PMID 26300262, 26870752]; MLH1 (BIND/IntAct/BioGRID/HPRD) [PMID 10748159, 11292842, 17148452, 20004149, 25502805, 26496610 and 2 more]; MMS19 (BioGRID) [PMID 17148452]; MOV10 (BioGRID) [PMID 17148452]; MSH2 (BioGRID) [PMID 10748159]; MSH6 (BioGRID) [PMID 10748159]; NAA40 (BioGRID) [PMID 33916271]; NONO (BioGRID) [PMID 17148452]; NPAS1 (BioGRID) [PMID 33961781]; NTRK1 (BioGRID) [PMID 25921289]; NUP50 (BioGRID) [PMID 34079125]; PAG1 (IntAct/BioGRID) [PMID 28514442]; PGK1 (BioGRID) [PMID 17148452]; PIK3C2A (BioGRID) [PMID 17148452]; PML (BioGRID) [PMID 34795231]; PMS2 (IntAct) [PMID 11292842]; POLR1C (BioGRID) [PMID 17148452]; PPP2R1A (BioGRID) [PMID 17148452]; PPP4R1L (BioGRID) [PMID 33961781]; PRPS2 (BioGRID) [PMID 33961781]; PSD2 (BioGRID) [PMID 17148452].
PMS1 interacts with PSMC1 (BioGRID) [PMID 17148452]; PSMC3 (IntAct/BioGRID) [PMID 26186194, 28514442]; PTTG1 (IntAct/BioGRID) [PMID 26496610]; PYGB (IntAct/BioGRID) [PMID 28514442]; RAD51B (BioGRID) [PMID 33961781]; RAD9B (BioGRID) [PMID 33961781]; RANBP9 (BioGRID) [PMID 17148452]; RANGAP1 (BioGRID) [PMID 17148452]; REV3L (BioGRID) [PMID 17148452]; RFC1 (BioGRID) [PMID 17148452]; RFC2 (BioGRID) [PMID 17148452]; RFC4 (BioGRID) [PMID 17148452]; RFXANK (BioGRID) [PMID 33961781]; RNF123 (BioGRID) [PMID 17148452]; RNF20 (BioGRID) [PMID 17148452]; SBF1 (BioGRID) [PMID 17148452]; SBF2 (BioGRID) [PMID 17148452]; SLC31A1 (BioGRID) [PMID 33961781]; SMC3 (BioGRID) [PMID 17148452]; SNRNP40 (BioGRID) [PMID 37689310]; SNX21 (IntAct/BioGRID) [PMID 28514442]; SULT1C4 (BioGRID) [PMID 33961781]; TCTE1 (IntAct) [PMID 26638075]; TERF2IP (BioGRID) [PMID 34079125]; TIPARP (BioGRID) [PMID 35439318].
PMS1 interacts with TLK2 (IntAct) [PMID 33323470]; TOP1 (BioGRID) [PMID 17148452]; TP53 (BioGRID) [PMID 32807901]; UBAP2L (BioGRID) [PMID 17148452]; UBC (BioGRID) [PMID 17148452]; UBR5 (BioGRID) [PMID 17148452]; UBXN6 (BioGRID) [PMID 33961781]; USP13 (BioGRID) [PMID 17148452]; USP5 (BioGRID) [PMID 17148452]; USP9Y (BioGRID) [PMID 17148452]; VAMP3 (IntAct/BioGRID) [PMID 28514442]; ZNRD2 (BioGRID) [PMID 33961781].
PMS1 is in a complex with MLH1 (CORUM) [PMID 10748105, 10748159, 16303135]; MSH2 (CORUM) [PMID 10748159]; MSH6 (CORUM) [PMID 10748159]; PCNA (CORUM) [PMID 16303135].